# STK38

Organism: Homo sapiens
Source: Harmonizome dataset Pathway Commons Protein-Protein Interactions
Set type: interacting protein
Association: protein-protein associations from low-throughput or high-throughput protein-protein interaction data
Measurement: association by data aggregation

serine/threonine kinase 38. This gene encodes a member of the AGC serine/threonine kinase family of proteins. The kinase activity of this protein is regulated by autophosphorylation and phosphorylation by other upstream kinases. This protein has been shown to function in the cell cycle and apoptosis. This protein has also been found to regulate the protein stability and transcriptional activity of the MYC oncogene. Alternative splicing results in multiple transcript variants. [provided by RefSeq, Feb 2015] (NCBI Entrez Gene Database, 11329)

Genes (809):
HNRNPA1, RPL31, VAC14, RPS13, YWHAE, RUFY1, TLN1, FIG4, MAGOH, DYNC1LI1, PKM, EIF4B, WASH2P, RPLP0, ARL2, HIP1, MAPK3, CSNK1D, PTP4A1, MYO1C, G3BP2, SNAPIN, PABPC3, TGFBRAP1, XRCC6,
SNX9, MAP3K2, STAT6, ILK, RPL22, NAAA, PRPF31, TAOK3, TNK1, SACM1L, LSG1, FGD3, SH3BP1, RAB11FIP5, CDK4, SEPTIN8, ARHGEF2, DBN1, CSNK2A1, VPS35, S100B, CAPZA2, WEE1, ELMO3, ANXA2,
TELO2, TUBB4B, CTTN, EPHB2, HERC5, CALD1, CHEK2, HSPA9, RPL21, HAUS3, RPL19, DDX5, BOLA2, STX4, ATP6V1H, RMND1, ERBB3, KLC4, STK39, ARHGAP8, CHMP6, SCARB2, PDZD8, MAPKAPK2, SUN2,
RPL35A, SH3GLB2, XPO4, YBX3, AP1S1, CAPN1, H4C6, H2BC17, H2AX, OSBP, MCM2, VPS29, DYNC1LI2, CALR, EIF4A3, USO1, NPM1, RAB25, CKAP4, UBR5, MAPK14, H3-3A, STAT5B, POLR1E, RAB5A,
NKTR, POLR1B, MTOR, VPS39, STX12, STK38L, PRMT1, COG4, ATP6V0C, C1QBP, MAP3K14, PPP2R2A, RPS3A, KTN1, AP2A1, CDC42BPB, RAB43, TBC1D10B, LRP4, ARHGEF12, DNAJA1, MYH10, CDC42, POLR1A, SEPTIN10,
PTBP1, SEC31A, NSF, PIK3R2, WASHC5, ILF3, ANKFY1, PMF1, SH3GL2, STX17, TTI1, EPB41L2, NEU1, CSN2, TSC1, HNRNPA0, NAPA, PABPC4, ATP6V1D, ANAPC7, KMT2E, ATAD3B, GOPC, PTPN6, HNRNPK,
OSBPL3, ERH, AP3B2, TMED1, XRCC5, TUBA3C, KHDRBS1, MAPK1, APLP1, MYOCD, IGF2BP2, PCTP, DNM1, VPS45, DHRS2, ACTB, SDHA, MAP3K1, ARHGEF26, MAD2L1, YWHAZ, TCF3, RANGAP1, MAP2K3, EFTUD2,
TCOF1, AP3D1, CPNE8, ARHGEF11, MVB12A, RAB3GAP2, EIF2AK4, HNRNPU, AP3S1, ABI1, DGKE, POLR1G, HSPA7, TRAPPC4, LIN7C, CASK, ARR3, PPT1, EPB41L5, ARF6, MOB1A, AFDN, PPP2R1B, WDFY1, CDC23,
RPL7, EXOC5, TUBA1A, TUBB, RHOT1, TUBB3, YWHAB, EEF1A2, RALA, RPS17, CIB1, RRAS, H2AC21, LRP1B, ERGIC1, VRK1, RAB21, RPL7A, TNFAIP8, YBX1, ATP6V1C2, ACTA1, UBC, MOB2, RANBP1,
USE1, STK4, ARRB1, BIN1, SPTAN1, GRTP1, ACTBL2, DDX1, LEO1, SNRPD2, CLN5, PPM1A, ARHGAP17, DYNLL1, SNX1, KCTD3, ABR, TBC1D17, KIF26A, CDK5, FBXO6, MYOF, RPS6, PRKAR2A, CTSA,
DGKQ, REPS1, CALM1, ATR, PSAP, NRAS, RHEB, COPE, SNX7, SNX14, RAB1B, SCAMP2, CLTB, HNRNPM, PPP2R1A, ARPC5, RAB1A, PRKDC, RAB20, VPS51, KIF5B, RPL35, ARAP3, RPS2, NOP10,
TBC1D4, LIMA1, HDAC2, ARFGEF1, DHX15, TAP2, BNIP1, MAP2K2, RAP1A, MCM3, RAP1GDS1, USP24, VPS37B, RPL4, NUDC, XPO7, PITPNM1, GBA1, VPS36, GTF2F2, MPRIP, CLASP2, GAPDH, DNAH3, VASP,
PDS5A, VAPB, NAP1L1, ARL15, CDC42SE2, TNRC6B, TXLNA, RAB35, ACTC1, ARRB2, PTPN9, RHOT2, CENPF, MAPKAP1, FBL, PPM1B, STX5, ZWILCH, UBA52, CFL1, ACACA, SRPK2, TBC1D15, SF3B1, HSP90AA1,
MAP3K7, SCAMP4, RINT1, MOSPD2, HDLBP, SKP1, PLA1A, RAC1, PFKFB3, CTNND1, NCSTN, STX3, SMURF1, SGK3, GOLGA7, MAP1B, UBB, EXOC1, SPC25, RPLP2, KIF3A, STARD7, HSPA6, EXOC2, KCNAB1,
SNX2, CHEK1, LAMP1, RHOG, LRP11, PRP4K, NEDD1, CPNE1, RRAS2, STX7, COPZ1, CHP1, AP2A2, ARL6IP1, BSN, RB1, SNX5, PTK2, SEPTIN9, SMC1A, GOLT1B, RPS19, KIF11, TMPO, USP9X,
KLC1, SDC3, CKAP5, RIN1, EXOC3, EEF2, NOLC1, CDK13, NDUFS1, BCLAF1, HNRNPH2, CNGA3, RBM10, RPTOR, NOP56, HSPA1L, SEPTIN2, ARHGEF6, ROCK1, KPNB1, NEK6, STXBP2, HNRNPH1, SNAP29, SYNJ2BP,
CAB39, THRAP3, RPL18, GTPBP1, LRBA, GOLPH3L, CLCN7, RIC8A, SPIN3, TRAPPC3, FLII, EHD4, NONO, ARAF, DDX3X, CDIPT, POLR1C, GNAQ, SEC61A1, LANCL1, RABL2A, PIK3R4, TAB1, P4HB, SEPTIN7,
SCYL2, SEC22B, RPL30, SCAMP1, CUL5, CDC42BPG, DYNC1H1, POLR2E, VPS33B, ARL5A, NF2, HIP1R, LAMP2, GADD45GIP1, TAOK1, CAMK2D, SF3B3, PPP1CA, PIK3C2A, RAB13, SPINDOC, ATP6V1B2, COG3, JAK1, SNX27,
GAPVD1, ARHGEF10L, CTDP1, SFT2D2, SH3GLB1, RPL12, SEC61G, PIK3R1, TAGLN2, RPL14, SPTBN1, STAT3, DIAPH1, HSPA8, SYK, SAG, VPS28, AP2B1, RPS6KA1, RPS6KA5, FASN, LAMTOR3, RAB2A, PTCH2, HNRNPA3,
FERMT1, SERBP1, NF1, SNX15, YIF1A, MAPK13, HOOK2, COPB2, H2AC13, DKC1, RPS8, SNX13, PLIN3, BCAP31, S100A9, G3BP1, CTPS1, ATG3, RAB9A, WLS, ACTG2, HSP90AB1, WDR77, VPS26A, ATP6V1A,
EXOC6, QPCTL, GNA11, CCT3, SEPTIN11, PICK1, CUX1, HGS, DOP1B, SEC61B, HTATSF1, EHD1, DMD, SUMO2, AGO3, NCAPG, VPS16, GSK3B, SMAD2, MAP2K4, CDK7, ZW10, TRIM21, NRF1, DGKG,
KIF2C, MVP, AP2M1, UNC93B1, GSN, GALC, HSPA5, MAP1S, INA, LBR, TPM4, DPY30, CDK3, YWHAH, ARFGEF2, SPIN1, RAB7A, VHL, TBC1D9B, FNBP1L, PGAM5, SHD, OTUD4, HNRNPD, HNRNPF,
TMOD3, CSNK1A1L, GDI2, ARHGEF1, TUBGCP2, TAP1, PSEN1, GPRC5A, NSUN2, VPS18, ARCN1, TRIM25, PLEK2, RAB18, GM2A, PLEKHF2, CPLX1, PTK2B, SNX8, EXPH5, PABPC1, PCYOX1, AGO2, JPH1, SELENBP1,
WASHC4, ATP6V1E1, OSBPL8, ECSIT, PRMT5, HAX1, CDK1, RANBP9, VPS11, SNAP23, YWHAG, DYNLRB1, RALB, POLR1F, VIM, ZYX, DUSP3, DDOST, TUBB4A, DGKH, STAT1, H1-1, DOCK5, GOLIM4, ERLIN2,
RPS6KA3, ARPC5L, COPRS, CPA1, ACAP2, RICTOR, MYH1, RPL3, TRAPPC5, TTC19, PDS5B, EXOC8, GOLPH3, VAPA, DYNC1I2, NIBAN2, VPS25, VPS33A, SH2D3A, SLC30A9, PRKAA1, CTNNA1, NAPG, NEK9, MYO6,
HNRNPC, RAB5B, PTPN1, PLEKHA1, ERBIN, ARFRP1, ADRM1, HAUS1, TUBA1C, CCT6A, SNTB2, TUBA4A, EGFR, EIF3L, BACH2, NAGLU, ZRANB2, DGKZ, STXBP5, STXBP3, YES1, MYL6, KLC2, CAPZA1, SNX3,
VPS52, WDR26, TRPV4, COG5, RAP2B, RHOA, WDFY3, RBX1, BLOC1S1, VAMP3, CLIC1, ZFPL1, MAPK8, STX18, HSPA1B, RUVBL2, ARHGAP21, TSG101, H1-2, RPS3, OSBPL11, SEL1L, H1-10, ALYREF, DTNBP1,
LYN, PHLDA3, RAB8A, EIF3I, SDF4, ZBTB1, NAA10, CLTA, EXOC7, PACSIN2, SNF8, GOSR1, APPL2, STOML2, RPS7, RPN2, CLPB, AP3B1, RPL26, FGD4, RSU1, ATP5F1B, TUBB2A, PPP1R12A, SNX17,
ARHGAP18, MYSM1, CHUK, TUBA8, RHOF, NOTCH1, GBF1, BLOC1S4, DCTN2, RPL11, TBC1D1, URGCP, SNX12, VCP, SFPQ, HOOK1, SCFD2, RPS4X, RGS3, ACSF2, PSPC1, VTA1, SCAMP3, GOSR2, RAB3IP,
GRK5, ARL8B, PHLDA2, CLTC, RPA1, EPB41L3, ISG15, KNTC1, RPLP1, SNRPD1, MOB1B, SMC3, CDK11A, ANXA9, PRKAB1, PRKAG1, SMAD4, SNX6, HTT, SMC4, SCYL1, PLA2G4A, POTEKP, IRF9, PDE4D,
AGK, NUCLEOLIN, BAIAP2, RPL6, FLNA, OXSR1, YKT6, STAM, RPL36, HLA-B, PDCD4, DOCK1, MYL12B, CSNK2A2, MON2, XPOT, AP3M1, PHB2, TM9SF1, RPS6KA4, DBT, HNRNPR, ARHGAP1, COPB1, DNM1L,
SIGMAR1, TJP2, IGF2BP1, SRRM2, SLC25A3, LEMD3, IPO8, SNX4, ITPK1, CLNS1A, ERGIC2, PPIA, IST1, DCD, BLOC1S2, PITPNA, TRIM28, PAK5, NKIRAS2, YWHAQ, STEAP3, STAT5A, ATP5F1A, SF3B2, CISD2,
TTN, MYH9, EXOC4, RPL15, ARHGAP32, ANXA6, PHKA2, RPL28, EEF1A1

Link: http://www.ncbi.nlm.nih.gov/gene/11329
